Organism: Homo sapiens
Source: miEAA, GO Annotations indirect mature

microRNAs (24):
- hsa-miR-1252-5p
- hsa-miR-651-3p
- hsa-miR-4790-3p
- hsa-miR-3606-3p
- hsa-miR-513c-3p
- hsa-miR-3133
- hsa-miR-6864-5p
- hsa-miR-5579-5p
- hsa-miR-548ai
- hsa-miR-548m
- hsa-miR-4496
- hsa-miR-6126
- hsa-miR-551b-5p
- hsa-miR-513a-3p
- hsa-miR-548ag
- hsa-miR-16-5p
- hsa-miR-570-5p
- hsa-miR-4511
- hsa-miR-138-5p
- hsa-miR-548ba
- hsa-miR-17-5p
- hsa-miR-26b-5p
- hsa-miR-6771-3p
- hsa-miR-941

microRNA set: iron ion sequestering activity (GO:0140315)
